GO term: negative regulation of intrinsic apoptotic signaling pathway by p53 class mediator
Species: Macaca mulatta
Database: Gene Ontology annotations
Description: Any process that stops, prevents or reduces the frequency, rate or extent of intrinsic apoptotic signaling pathway by p53 class mediator.
Identifier: GO:1902254
Synonyms: down regulation of intrinsic apoptotic signaling pathway by p53 class mediator; down regulation of intrinsic apoptotic signaling pathway by signal transduction by p53 class mediator; down-regulation of intrinsic apoptotic signaling pathway by p53 class mediator; down-regulation of intrinsic apoptotic signaling pathway by signal transduction by p53 class mediator; downregulation of intrinsic apoptotic signaling pathway by p53 class mediator; downregulation of intrinsic apoptotic signaling pathway by signal transduction by p53 class mediator
Parent terms: is a negative regulation of signal transduction by p53 class mediator; is a regulation of intrinsic apoptotic signaling pathway by p53 class mediator; is a negative regulation of intrinsic apoptotic signaling pathway
Regulates: negatively regulates intrinsic apoptotic signaling pathway by p53 class mediator
Child terms with annotated genes: negative regulation of intrinsic apoptotic signaling pathway in response to DNA damage by p53 class mediator (12)
Aspect: biological process
Evidence codes: IBA biological aspect of ancestor; IEA electronic annotation

Genes annotated directly (1):
- MDM2 (MDM2 proto-oncogene): involved in, IBA; IEA

Genes annotated directly: involved in, IEA (4):
- PPEF1 (protein phosphatase with EF-hand domain 1)
- MDM4 (MDM4 regulator of p53)
- PRKN (parkin RBR E3 ubiquitin protein ligase)
- KDM1A (lysine demethylase 1A)

Further genes annotated to more specific terms (11):
- AK6 (adenylate kinase 6)
- ATAD5 (ATPase family AAA domain containing 5)
- BCL2L12 (BCL2 like 12)
- CD44 (CD44 molecule)
- CD74 (CD74 molecule)
- MARCHF7 (membrane associated ring-CH-type finger 7)
- SIRT1 (sirtuin 1)
- TAF9 (TATA-box binding protein associated factor 9)
- TAF9B (TATA-box binding protein associated factor 9b)
- TRIAP1 (TP53 regulated inhibitor of apoptosis 1)
- ZNF385A (zinc finger protein 385A)
